# congenital glutamine deficiency

Organism: Mus musculus
Source: Alliance of Genome Resources disease annotations
Evidence codes: IEA electronic annotation

An amino acid metabolic disorder characterized by onset at birth of encephalopathy, lack of normal development, seizures, and hypotonia associated with variable brain abnormalities that has material basis in homozygous mutation in the GLUL gene on chromosome 1q25.3.

Associated genes (1):
- Glul (glutamate-ammonia ligase): implicated via orthology, IEA based on GLUL (Hsa)

Identifier: DOID:0070544
Synonyms: CONGENITAL BRAIN DYSGENESIS DUE TO GLUTAMINE SYNTHETASE DEFICIENCY; GLND; Glutamine synthase deficiency, congenital systemic; Glutamine synthetase deficiency, congenital systemic
Parent terms: is a autosomal recessive disease; is a amino acid metabolic disorder
